CEP126 (Homo sapiens): relations recorded in curated interaction databases

CEP126 interacts with AIMP2 (IntAct/BioGRID) [PMID 21900206]; AKTIP (IntAct/BioGRID/HPRD) [PMID 16169070]; ARIH2 (IntAct/BioGRID/HPRD) [PMID 16169070]; ATP6V1F (IntAct/BioGRID/HPRD) [PMID 16169070]; ATRX (IntAct/BioGRID/HPRD) [PMID 16169070]; BARD1 (IntAct) [PMID 15383276]; BMI1 (BioGRID/HPRD) [PMID 16169070]; BRD1 (IntAct/BioGRID/HPRD) [PMID 16169070]; BRD7 (IntAct) [PMID 15383276]; C11orf58 (IntAct/BioGRID) [PMID 21900206]; CDKN2B (IntAct/BioGRID/HPRD) [PMID 16169070]; CRCT1 (IntAct/BioGRID/HPRD) [PMID 16169070]; CSTF2 (IntAct/BioGRID/HPRD) [PMID 16169070]; DDX39A (BioGRID) [PMID 32393512]; DGCR6 (BioGRID) [PMID 24722188]; DISC1 (IntAct/BioGRID) [PMID 12812986]; DLEU1 (IntAct/BioGRID/HPRD) [PMID 16169070]; DNM1 (IntAct/BioGRID/HPRD) [PMID 16169070]; DUSP12 (IntAct/BioGRID/HPRD) [PMID 16169070]; DUSP23 (IntAct/BioGRID) [PMID 21900206]; EIF2S2 (IntAct/BioGRID/HPRD) [PMID 16169070]; EIF6 (BioGRID/HPRD) [PMID 16169070]; EPN1 (IntAct/BioGRID/HPRD) [PMID 16169070]; FAM118B (IntAct/BioGRID) [PMID 21900206]; FAM200C (IntAct/BioGRID) [PMID 21900206].
CEP126 interacts with FEZ1 (IntAct/HPRD) [PMID 15383276]; FGFR3 (IntAct/BioGRID/HPRD) [PMID 16169070]; FXR1 (IntAct/BioGRID/HPRD) [PMID 16169070]; GADD45G (IntAct) [PMID 15383276]; GEMIN7 (IntAct/BioGRID) [PMID 21900206]; GET4 (IntAct/BioGRID/HPRD) [PMID 16169070]; GIT1 (IntAct/HPRD) [PMID 15383276]; GOLGB1 (IntAct/BioGRID/HPRD) [PMID 16169070]; GPRASP2 (IntAct/HPRD) [PMID 15383276]; GSTO1 (IntAct/BioGRID) [PMID 16169070]; HMOX2 (IntAct/BioGRID/HPRD) [PMID 16169070, 21900206]; HTT (IntAct/HPRD) [PMID 15383276]; IMMT (IntAct) [PMID 15383276]; ING5 (IntAct/HPRD) [PMID 15383276]; ITGB3BP (IntAct) [PMID 16169070]; KAT5 (IntAct/HPRD) [PMID 15383276]; KAT7 (IntAct/HPRD) [PMID 15383276]; KBTBD7 (IntAct) [PMID 15383276]; KIF15 (IntAct/BioGRID/HPRD) [PMID 16169070]; KLHL20 (IntAct/BioGRID/HPRD) [PMID 16169070]; KPNA2 (IntAct) [PMID 15383276]; LAMTOR5 (IntAct/BioGRID/HPRD) [PMID 16169070]; LPL (IntAct/BioGRID/HPRD) [PMID 16169070]; LRIF1 (IntAct) [PMID 15383276]; LRRC1 (IntAct/BioGRID/HPRD) [PMID 16169070].
CEP126 interacts with LUC7L2 (IntAct/BioGRID/HPRD) [PMID 15383276, 16169070]; MAD2L1BP (IntAct/BioGRID/HPRD) [PMID 16169070]; MAPK9 (IntAct/BioGRID/HPRD) [PMID 16169070]; MLH1 (IntAct/BioGRID) [PMID 27229929]; MRPS6 (IntAct/BioGRID/HPRD) [PMID 16169070]; MYZAP (IntAct/BioGRID/HPRD) [PMID 16169070]; NAP1L5 (IntAct/BioGRID/HPRD) [PMID 16169070]; NAT9 (IntAct/BioGRID/HPRD) [PMID 16169070]; NPM3 (IntAct/BioGRID/HPRD) [PMID 16169070]; NSF (IntAct/BioGRID/HPRD) [PMID 16169070]; NUDT21 (IntAct/BioGRID/HPRD) [PMID 16169070, 21900206]; ODF2L (IntAct/BioGRID/HPRD) [PMID 16169070]; OFD1 (IntAct/BioGRID/HPRD) [PMID 16169070]; PBK (IntAct/BioGRID/HPRD) [PMID 16169070]; PDCD5 (IntAct/BioGRID/HPRD) [PMID 16169070]; PFDN1 (IntAct/BioGRID/HPRD) [PMID 16169070]; PIAS3 (HPRD) [PMID 16169070]; PIK3R3 (IntAct/BioGRID) [PMID 21900206]; PMF1 (IntAct/BioGRID/HPRD) [PMID 16169070]; POLD1 (IntAct/BioGRID/HPRD) [PMID 16169070]; POLR2M (IntAct/BioGRID/HPRD) [PMID 16169070]; PPP1CA (IntAct/BioGRID) [PMID 22321011]; PPP1CC (BioGRID) [PMID 23080069]; PRKRA (IntAct/BioGRID) [PMID 21900206]; PTPRS (IntAct/BioGRID/HPRD) [PMID 16169070].
CEP126 interacts with RAB27A (IntAct/BioGRID/HPRD) [PMID 16169070]; RAN (IntAct/BioGRID/HPRD) [PMID 16169070]; RBM23 (BioGRID/HPRD) [PMID 16169070]; RETREG2 (IntAct/BioGRID/HPRD) [PMID 16169070]; RGS2 (IntAct/BioGRID) [PMID 21900206]; ROGDI (IntAct/BioGRID/HPRD) [PMID 16169070]; RPA2 (IntAct/BioGRID/HPRD) [PMID 16169070]; RUVBL1 (IntAct/BioGRID/HPRD) [PMID 16169070]; SAT1 (IntAct/BioGRID/HPRD) [PMID 16169070]; SH2B2 (HPRD) [PMID 15383276]; SNRPG (IntAct/BioGRID/HPRD) [PMID 16169070]; SPDL1 (IntAct/BioGRID/HPRD) [PMID 16169070]; STAU2 (IntAct/BioGRID/HPRD) [PMID 16169070]; SUPT5H (IntAct) [PMID 16169070]; TFG (IntAct/BioGRID/HPRD) [PMID 16169070]; THRAP3 (IntAct/BioGRID) [PMID 30021884]; TNFRSF14 (IntAct/BioGRID) [PMID 21900206]; TNFSF11 (IntAct/BioGRID) [PMID 21900206]; TOMM20 (IntAct/BioGRID/HPRD) [PMID 16169070]; TTR (IntAct/BioGRID) [PMID 21900206]; TXNDC9 (IntAct/BioGRID/HPRD) [PMID 16169070]; VIM (IntAct/HPRD) [PMID 15383276]; YAE1 (IntAct/BioGRID/HPRD) [PMID 16169070, 21900206]; YWHAZ (IntAct/BioGRID/HPRD) [PMID 16169070]; ZNF24 (IntAct/BioGRID/HPRD) [PMID 16169070].